Compound: L-CCG-I
Species: Homo sapiens
Database: DGIdb

Targets (6):
- GRM8 (glutamate metabotropic receptor 8): agonist; GuideToPharmacology
- GRM2 (glutamate metabotropic receptor 2): agonist; GuideToPharmacology
- GRM6 (glutamate metabotropic receptor 6): agonist; GuideToPharmacology
- GRM3 (glutamate metabotropic receptor 3): agonist; GuideToPharmacology
- APEX1 (apurinic/apyrimidinic endodeoxyribonuclease 1): DTC
- GRM7 (glutamate metabotropic receptor 7): agonist; GuideToPharmacology
